Curated Gene Ontology annotations of one organism
Evidence codes: ISS sequence or structural similarity

mitochondrial inner membrane (cellular component, GO:0005743)
- MT-CYB (Cytochrome b): located in, ISS

Organism: Anourosorex squamipes
